Set: hemopoiesis (GO:0030097)
Species: Drosophila melanogaster
Database: FlyEnrichr library GO Biological Process 2018
Set type: genes annotated to a Gene Ontology biological process

Genes (27):
asrij Atg6 cact CG5721 dom E(bx) Elp3 gcm Hand hop lz mxc N nej pll Pvr Raf srp Stat92E Su(H) Su(var)2-10 Tl Tsp68C tub ush
ytr Zfrp8
